# entropion

Organism: Homo sapiens
Source: Harmonizome dataset DISEASES Text-mining Gene-Disease Association Evidence Scores
Set type: disease
Association: gene-disease associations from automated text-mining of biomedical literature
Measurement: association by text-mining

Genes (26):
LAX1, SRCIN1, FOXD3, DNAJC15, GJB4, GPR148, PRCD, DCXR, CHST14, GJB3, TIE1, CLDN3, MMP7, NOTCH1, NDUFS7, CD79A, CADM1, CYGB, FLNA, MMP2, LTF, MMP9, IFNA2, MMP3, CSN1S1,
MMP1
